# PROSTAGLANDIN B1

Organism: Homo sapiens
Source: DGIdb

Targets (4):
- POLI (DNA polymerase iota): DTC
- POLK (DNA polymerase kappa): DTC
- POLH (DNA polymerase eta): DTC
- RECQL (RecQ like helicase): DTC
